GO term: mRNA branch site recognition
Species: Homo sapiens
Database: Gene Ontology annotations
Description: Recognition of the pre-mRNA branch site sequence by components of the assembling spliceosome.
Identifier: GO:0000348
Synonyms: nuclear mRNA branch site recognition
Parent terms: is a protein-RNA complex assembly; part of spliceosomal complex assembly
Aspect: biological process
Evidence codes: IEA electronic annotation

Genes annotated directly: involved in, IEA (14):
- Homo sapiens (human) HSALNT0278423
- Homo sapiens (human) ncRNA
- Homo sapiens (human) non-protein coding lnc-SERHL2-4:1
- Homo sapiens (human) non-protein coding lnc-SERHL2-4:2
- Homo sapiens (human) RNA, U12 small nuclear
- LINC00471 (long independently transcribed non-coding RNA 471)
- LINC00910 (long independently transcribed non-coding RNA 910)
- LOC100128988 (uncharacterized LOC100128988)
- LOC107984784 (uncharacterized LOC107984784)
- LOC124904135 (U2 spliceosomal RNA)
- LOC124904137 (U2 spliceosomal RNA)
- LOC124905314 (uncharacterized LOC124905314)
- LOC124906376 (uncharacterized LOC124906376)
- OVAAL (ovarian adenocarcinoma amplified long non-coding RNA)

Complexes and other annotated entities (66):
- LHRI_LNC217.15: involved in, IEA
- HSALNT0312743: involved in, IEA
- HSALNT0166409: involved in, IEA
- LHRI_LNC217.12: involved in, IEA
- LHRI_LNC217.21: involved in, IEA
- ATOH7 (atonal bHLH transcription factor 7): involved in, IEA
- LHRI_LNC217.32: involved in, IEA
- HSALNT0304129: involved in, IEA
- non-protein coding lnc-TSC22D2-8:1: involved in, IEA
- LHRI_LNC217.10: involved in, IEA
- LHRI_LNC217.13: involved in, IEA
- HSALNT0212732: involved in, IEA
- LHRI_LNC217.19: involved in, IEA
- HSALNT0127786: involved in, IEA
- long intergenic non-protein coding RNA 471: involved in, IEA
- snRNA-U2-related: involved in, IEA
- HSALNT0038318: involved in, IEA
- HSALNT0018255: involved in, IEA
- HSALNT0296844: involved in, IEA
- HSALNT0035346: involved in, IEA
- HSALNT0240989: involved in, IEA
- LHRI_LNC217.31: involved in, IEA
- HSALNT0152574: involved in, IEA
- ovarian adenocarcinoma amplified long non-coding RNA, transcript variant 2 (OVAAL): involved in, IEA
- LHRI_LNC217.30: involved in, IEA
- HSALNT0167266: involved in, IEA
- non-protein coding lnc-RBM10-2:2: involved in, IEA
- HSALNT0060239: involved in, IEA
- LHRI_LNC217.11: involved in, IEA
- HSALNT0282298: involved in, IEA
- HSALNT0296845: involved in, IEA
- ovarian adenocarcinoma amplified long non-coding RNA: involved in, IEA
- HSALNT0042037: involved in, IEA
- small nuclear RNA: involved in, IEA
- HSALNT0109713: involved in, IEA
- LHRI_LNC217.3: involved in, IEA
- LHRI_LNC217.6: involved in, IEA
- HSALNT0103294: involved in, IEA
- HSALNT0338023: involved in, IEA
- ovarian adenocarcinoma amplified long non-coding RNA (OVAAL): involved in, IEA
- novel transcript: involved in, IEA
- HSALNT0073071: involved in, IEA
- LHRI_LNC217.1: involved in, IEA
- HSALNT0389894: involved in, IEA
- HSALNT0093117: involved in, IEA
- LHRI_LNC217.23: involved in, IEA
- HSALNT0251933: involved in, IEA
- LHRI_LNC217.2: involved in, IEA
- non-coding RNA: involved in, IEA
- HSALNT0018251: involved in, IEA
- HSALNT0014924: involved in, IEA
- non-protein coding lnc-FEZF2-3:1: involved in, IEA
- HSALNT0389895: involved in, IEA
- non-protein coding lnc-RBM10-2:1: involved in, IEA
- HSALNT0240990: involved in, IEA
- HSALNT0304130: involved in, IEA
- HSALNT0296840: involved in, IEA
- HSALNT0196251: involved in, IEA
- HSALNT0018254: involved in, IEA
- LHRI_LNC217.28: involved in, IEA
- non-protein coding lnc-SLC3A2-6:1: involved in, IEA
- LHRI_LNC217.14: involved in, IEA
- LHRI_LNC217.4: involved in, IEA
- LHRI_LNC217.26: involved in, IEA
- LHRI_LNC217.25: involved in, IEA
- LHRI_LNC217.9: involved in, IEA
